# USF3 (upstream transcription factor family member 3)

Organism: Homo sapiens
Source: ChEA3 tissue library, upper GI
Content: genes co-expressed with the factor in samples of this tissue

Co-expressed genes (300):
RP11-214O14.1, BRWD1, EZH1, DDX18P1, KCNS2, PHC3, GRID2IP, AP000857.2, RP11-432M8.18, RP3-425C14.6, RP11-392O18.2, RP11-7F18.1, RP11-160H12.3, AC092641.2, RP11-692M12.5, RP3-477M7.5, AC092638.1, RP3-432I18.1, RPS14P4, CTD-3141N22.1, RP11-304F15.5, EEF1GP7, OR7E129P, RP11-63K6.4, RP11-342F17.1,
RPL26P31, NIFKP1, RREB1, SETP17, RP3-340B19.2, MACC1, RP11-227H15.7, BTRC, RP1-161C16.1, RPS2P1, RPSAP44, RPL7P26, ZBTB20, COBL, PER2, RP11-178L8.4, TPT1P4, ATP11B, MAST4, RP11-313M3.1, KANK1, TULP4, RP11-1094M14.1, OR7E121P, KTI12,
GNL3L, PTEN, RP11-317B17.3, DUSP22, PMCH, SMAD6, AC108463.2, MMAA, USF1, NOG, GCNT4, ZNF264, DDX6, RP11-109P14.8, ABCG1, RP11-460G11.2, VLDLR, PPARA, ARHGEF26, MRPL37P1, GIGYF1, LDB3, LAMC3, ITGAD, ACADSB,
SLC2A4, ARSF, RP11-229P13.2, DST, ME2, TRABD2A, OSBPL6, INSR, HTR2B, RC3H1, RAB11FIP1, RPL7P11, NR6A1, RORA, NPR1, RPS11P5, C3orf70, SLC25A20, PCNX2, SLC30A7, ARHGEF12, GSDMB, ERBB3, RP11-179A10.2, RPL21P10,
TMEM192, MEIS3P1, PLA2R1, RP11-93O17.2, TRIM41, TOP2B, LNPEP, TMEM106B, PCDHGA10, NTNG1, RP11-617J18.1, ARID3A, LMO3, FADS3, CTD-2299E8.1, RALGAPA2, MIA2, GALNT10, PLEKHA3, RPS26P6, ADAM17, ATL3, WIPF3, FBXL5, TMEM245,
UBE2W, HS3ST1, USP34, MPZ, CCT8P1, SLC3A1, AVL9, HSD17B3, TTC19, BIRC6, NEGR1, ATAD3C, KLF9, RIC8B, MYOG, SHOX, RP5-994D16.11, PLD5, MYO16, MRPL53P1, ZBTB16, STAG2, BMPR1B, SPATA4, MTA2,
SORT1, ZNF26, CRYBG3, GTF2IP13, AMD1, TTC39C, NMD3, SENP5, DNAJC5B, PCDHGB1, AKAP1, CYP4Z1, OR9Q1, ZNF268, AC000367.1, SLMAP, MACF1, MIXL1, EXPH5, UGT1A10, ITPR2, IL6ST, C2CD2L, HIPK3, HNRNPCP6,
PLA2G4C, ATP2B4, HTATSF1P1, CCNL1, IRF2BPL, FKBP5, KL, NCF4, TRIM38, FBXL17, MTCO2P2, RP11-120B7.1, ZHX3, PRRT2, CDIN1, UBR4, ATM, VPS13D, SEC31B, NAP1L4P1, PLCE1, TPH1, GPM6A, MYRFL, ZNF7,
ANKRD34A, PPP1R12B, ATXN7, SYT14, NOTCH2, DGLUCY, SNX1, MYO9A, RPL30P15, PAWR, CDK13, PRCP, MARCHF6, IL1RAP, FANCC, EYA3, KLF15, SPG7, MSR1, AC006509.7, OMA1, CRY2, RP11-484L7.1, GUCA2A, CARD8,
GDAP2, GRIN2A, EYA1, SIGLEC1, ABCA1, MGA, LRP1, TRIP11, ANKRD1, UGGT1, SIX3, SLC60A2P1, CFL1P7, CMA1, LAMA4, POM121L8P, WDFY3, COL4A4, CALCOCO2, WDR43, ARHGAP4, ALG1L13P, RP11-154D6.2, LYN, ATP5PDP4,
BZW1, VPS13B, FILIP1L, TM9SF3, B4GALNT2, RPL35AP32, RP11-317B7.2, ZNF426, SORBS2, GMFB, APOOL, AF111168.1, SLC26A3, AC126365.1, SLC13A5, NKX3-1, RP11-395C17.1, KIAA0232, TCAF1P1, EEF1A1P11, NAGLU, UQCRC2P1, SCIN, CD2AP, SCARA5,
RIC3, SCYL3, ANKRD6, RASEF, RP11-550C4.4, H4C2, ZNF397, CD177P1, TNRC6B, DCD, SACS, RP11-354K4.1, STOM, ZDBF2, DAQB-331I12.15, TAF3, HMCN1, SH3RF2, ACTN2, SPATA17, CASP5, HERC1, HNRNPA1P6, PTPRB, RPSAP48
